Gene list: Familial erythrocytosis 1
Species: Homo sapiens
Database: Enrichr library Rare Diseases AutoRIF Gene Lists
Set type: genes associated with a disease
Resource: https://amp.pharm.mssm.edu/geneshot/

Genes (23):
- JAK2 (Janus kinase 2)
- LORICRIN (loricrin cornified envelope precursor protein)
- EPOR (erythropoietin receptor)
- PI3 (peptidase inhibitor 3)
- EPO (erythropoietin)
- CSF3R (colony stimulating factor 3 receptor)
- HP (haptoglobin)
- FOS (Fos proto-oncogene, AP-1 transcription factor subunit)
- ATN1 (atrophin 1)
- EGLN3 (egl-9 family hypoxia inducible factor 3)
- BPGM (bisphosphoglycerate mutase)
- ZXDC (ZXD family zinc finger C)
- BCORL1 (BCL6 corepressor like 1)
- HBB (hemoglobin subunit beta)
- EGLN1 (egl-9 family hypoxia inducible factor 1)
- MYC (MYC proto-oncogene, bHLH transcription factor)
- VHL (von Hippel-Lindau tumor suppressor)
- POLE (DNA polymerase epsilon, catalytic subunit)
- GRB2 (growth factor receptor bound protein 2)
- OSM (oncostatin M)
- HIF1A (hypoxia inducible factor 1 subunit alpha)
- LIF (LIF interleukin 6 family cytokine)
- EPAS1 (endothelial PAS domain protein 1)
